GO term: lateral semicircular canal development
Species: Mus musculus
Database: Gene Ontology annotations
Description: The progession of the lateral semicircular canal from its initial formation to the mature structure.
Identifier: GO:0060875
Parent terms: is a semicircular canal development
Aspect: biological process
Evidence codes: IMP mutant phenotype

Genes annotated directly (1):
- Gli3 (GLI-Kruppel family member GLI3): acts upstream of or within, IMP (results in development of lateral semicircular canal) PMID:17395647
